polyphosphate catabolic process
Mus musculus, Gene Ontology annotations

The chemical reactions and pathways resulting in the breakdown of a polyphosphate, the anion or salt of polyphosphoric acid.

Identifier: GO:0006798
Synonyms: polyphosphate breakdown; polyphosphate catabolism; polyphosphate degradation
Parent terms: is a polyphosphate metabolic process; is a catabolic process
Aspect: biological process
Evidence codes: TAS traceable author statement

Genes annotated directly (1):
- Inpp4a (inositol polyphosphate-4-phosphatase, type I): acts upstream of or within, TAS PMID:11087841
